Organism: Caenorhabditis elegans
Source: Gene Ontology annotations
Aspect: biological process
Evidence codes: IGI genetic interaction; IMP mutant phenotype

Genes annotated directly (4):
- ubxn-2 (SEP domain-containing protein;UBX domain-containing protein;UBX domain-containing protein 2): involved in, IMP (happens during mitotic prophase; has input air-1; has input zyg-9; has input plk-1; has input spd-2) PMID:23649807
- szy-20 (SUZ domain-containing protein;Suppressor of zyg-1 protein 20): involved in, IGI with UniProtKB:G5ED29 (has input tbg-1) PMID:27689799; IMP (has input tbg-1) PMID:27689799
- atx-2 (Ataxin-2 homolog;Sm domain-containing protein): involved in, IGI with szy-20 (has input tbg-1) PMID:27689799; IMP (has input zyg-1; has input spd-5; has input ebp-2; has input tbg-1) PMID:27689799
- cdc-48.2 (Transitional endoplasmic reticulum ATPase homolog 2): involved in, IMP (happens during mitotic prophase; has input air-1) PMID:23649807

GO term: negative regulation of protein localization to centrosome
Any process that stops, prevents or reduces the frequency, rate or extent of protein localization to centrosome.
Identifier: GO:1904780
Synonyms: down regulation of protein localisation to centrosome; down regulation of protein localization to centrosome; down-regulation of protein localisation to centrosome; down-regulation of protein localization to centrosome; downregulation of protein localisation to centrosome; downregulation of protein localization to centrosome
Parent terms: is a negative regulation of protein localization; is a regulation of protein localization to centrosome
Regulates: negatively regulates protein localization to centrosome
